Gamma Delta T Cells
Homo sapiens, Enrichr library PanglaoDB Augmented 2021

Set type: marker genes of a cell type
Resource: https://panglaodb.se/

Genes (146):
ADGRG1 ASPM AURKB BIRC5 CCL5 CCNB1 CD2 CD244 CD247 CD3D CD3E CD7 CD8B CD96 CENPA CENPF CLIC3 CST7 CTSW CXCR3 CXorf65 FASLG FGFBP2 GNLY GPR174
GZMA GZMB GZMH GZMK GZMM H2AX H2AZ1 HMGB2 HOPX ICAM3 ICOS IFITM1 IL2RG KIR3DL2 KLRB1 KLRD1 KLRF1 LCK MKI67 NCR3 NKG7 NUSAP1 P2RY10 PCNA PRF1
PTGDS PTPRCAP S100B SH2D1A SIRPG SPON2 STMN1 TBX21 TOP2A TRAT1 TRAV1-2 TRAV12-1 TRAV12-2 TRAV12-3 TRAV13-1 TRAV13-2 TRAV14DV4 TRAV16 TRAV17 TRAV19 TRAV20 TRAV21 TRAV22 TRAV23DV6 TRAV25
TRAV26-1 TRAV29DV5 TRAV3 TRAV36DV7 TRAV38-2DV8 TRAV4 TRAV41 TRAV5 TRAV8-2 TRAV8-3 TRAV8-4 TRAV8-6 TRAV9-2 TRBC1 TRBV10-3 TRBV12-3 TRBV18 TRBV19 TRBV2 TRBV20-1 TRBV27 TRBV29-1 TRBV3-1 TRBV4-1 TRBV5-1
TRBV5-4 TRBV5-6 TRBV6-1 TRBV6-2 TRBV6-5 TRBV6-6 TRBV7-2 TRBV7-6 TRBV7-8 TRBV7-9 TRBV9 TRDC TRDD1 TRDD2 TRDD3 TRDJ1 TRDJ2 TRDJ3 TRDJ4 TRDV1 TRDV2 TRDV3 TRGC1 TRGC2 TRGJ1
TRGJ2 TRGJP TRGJP1 TRGJP2 TRGV1 TRGV10 TRGV11 TRGV2 TRGV3 TRGV4 TRGV5 TRGV7 TRGV8 TRGV9 TROAP TUBA1B TUBB TYMS UBASH3A UBE2C XCL2
